Organism: Mus musculus
Source: Mouse Genome Informatics, Mammalian Phenotype annotations of single-gene genotypes

Genes whose perturbation gives this phenotype (2):
- Lama1 (laminin, alpha 1): Lama1<GT(PST008)Byg>/Lama1<GT(PST008)Byg> PMID:15102706; Lama1<tm1Ekb>/Lama1<tm1Ekb> PMID:15668394; Lama1<tm1.1Ekb>/Lama1<tm1.1Ekb> PMID:15668394; 2 more
- Fktn (fukutin): Fktn<tm1Ttd>/Fktn<tm1Ttd> PMID:15837576

Phenotype: absent Reichert's membrane
absence of the extraembryonic basement membrane that forms on the inner surface of the trophectoderm during placenta morphogenesis and is secreted by the distal endoderm; normally required for the maternofetal exchange of nutrients and important for postgastrulation development
Identifier: MP:0011116
Parent terms: is a abnormal Reichert's membrane morphology
